Organism: Xenopus tropicalis
Source: Alliance of Genome Resources disease annotations
Evidence codes: IEA electronic annotation

Associated genes (1):
- fgf10 (fibroblast growth factor 10): implicated via orthology, IEA based on FGF10 (Hsa)

Disease: aplasia of lacrimal and salivary glands
A syndrome characterized by irritable eyes, epiphora, xerostomia, variable aplasia or hypoplasia of the lacrimal, parotid, submandibular, and sublingual glands, and absence of the lacrimal puncta that has material basis in heterozygous mutation in the FGF10 gene on chromosome 5p12.
Identifier: DOID:0111549
Synonyms: ALSG; congenital absence of lacrimal puncta and salivary glands
Parent terms: is a autosomal dominant disease; is a salivary gland disease; is a lacrimal apparatus disease; is a syndrome
